Organism: Nakaseomyces glabratus CBS 138
Source: Gene Ontology annotations
Aspect: molecular function
Evidence codes: IEA electronic annotation

Genes annotated directly (1):
- CAGL0C01793g: enables, IEA

GO term: nascent polypeptide-associated complex binding
Binding to nascent polypeptide-associated complex, a heterodimeric protein complex that can reversibly bind to ribosomes and is located in direct proximity to newly synthesized polypeptide chains as they emerge from the ribosome.
Identifier: GO:1990593
Synonyms: NAC binding; NACA binding
Parent terms: is a protein-containing complex binding
